# PD231654

Organism: Homo sapiens
Source: Probes & Drugs

Targets (5):
- ALDH1A1 (aldehyde dehydrogenase 1 family member A1): biochemical pActivity 6.05
- FTL (ferritin light chain): biochemical pActivity 4.6
- NPC1 (NPC intracellular cholesterol transporter 1): biochemical pActivity 5.45
- RAB9A (RAB9A, member RAS oncogene family): biochemical pActivity 5.55
- TGR: biochemical pActivity 5.9
